Microcephaly-micromelia syndrome ORPHA:572768
Homo sapiens, Enrichr library Orphanet Augmented 2021

Set type: genes associated with a disease
Resource: http://www.orphadata.org/

Genes (101):
GART, SPAG5, NCAPH, GMNN, RRM1, CENPI, ASPM, CDC25A, ZWILCH, AURKA, ZWINT, SMC4, TPX2, SMC2, RFC5, NUSAP1, CDCA8, MCM4, SHCBP1, TICRR, NCAPG, KIF18A, BUB1B, MAD2L1, KPNA2,
RAD51AP1, CIP2A, CENPH, CENPE, PARPBP, PBK, RAD51, CLSPN, NDC1, ATAD2, ARHGAP11A, RFC4, DEPDC1B, RAD54B, CCNA2, CSE1L, KIF2C, SPDL1, EXO1, RAD54L, HASPIN, CENPA, C5orf34, CKAP2, CDC6,
PSMC3IP, AUNIP, KIF15, KIF23, TYMS, CHEK1, WDHD1, RACGAP1, CDCA3, CCNB2, MTFR2, EME1, DONSON, ORC1, MELK, GINS2, GINS1, TTK, ERCC6L, KNSTRN, DEPDC1, NCAPG2, PAICS, CDCA5, KIF11,
NUF2, OIP5, PRC1, RFC3, MCM10, KIF20A, DNA2, SASS6, FANCI, HMMR, CDC45, MND1, CDCA2, PLK4, STIL, CENPF, TIMELESS, BUB1, CEP55, CCNB1, KIF4A, CKAP2L, FBXO5, DTL, CDC7,
DSCC1
